Organism: Mus musculus
Source: Gene Ontology annotations
Aspect: biological process
Evidence codes: IEA electronic annotation; IMP mutant phenotype; ISO sequence orthology; ISS sequence or structural similarity

Genes annotated directly (3):
- Cdk9 (cyclin dependent kinase 9): involved in, IEA; ISO
- Sirt6 (sirtuin 6): involved in, IMP PMID:31399344
- Vrk1 (vaccinia related kinase 1): involved in, ISS; IEA; ISO

GO term: positive regulation of protein localization to chromatin
Any process that activates or increases the frequency, rate or extent of protein localization to chromatin.
Identifier: GO:0120187
Synonyms: positive regulation of protein localisation to chromatin
Parent terms: is a positive regulation of protein localization; is a regulation of protein localization to chromatin
Regulates: positively regulates protein localization to chromatin
